Organism: Sus scrofa
Source: Gene Ontology annotations
Aspect: molecular function
Evidence codes: IEA electronic annotation

Genes annotated directly (1):
- CLYBL (citramalyl-CoA lyase): enables, IEA

GO term: malate synthase activity
Catalysis of the reaction: acetyl-CoA + glyoxylate + H2O = (S)-malate + CoA + H+.
Identifier: GO:0004474
Parent terms: is a acyltransferase activity, acyl groups converted into alkyl on transfer
